microRNA: hsa-miR-338-3p
Species: Homo sapiens
Database: ENCORI (starBase), predicted sites supported by Argonaute CLIP-seq

Targets (2140):
TMED8, TBC1D2B, ADCY1, SLC45A4, RASA1, LRIG3, ARHGEF10, BRD1, LBH, EIF3F, NRP2, SRSF2, ERRFI1, GRWD1, WDR83OS, ANKRD11, CERK, HDHD5, UFC1, VAMP3, AC118553.2, ARHGEF10L, PCDHGA1, TRAM2, BABAM2,
CLSTN1, PSMD10, DVL3, SCARA3, SLC44A1, PPP1R9B, ZDHHC21, ARMCX3, ABHD17B, AMD1, MTCL1, SFXN1, ZBTB10, SAR1A, IFNAR1, CDKN1A, CHAF1A, SESN2, CYB561A3, MST1R, IFITM1, LDB3, NAGLU, CHST15, ATAD3A,
PLXNA2, GFOD1, CCT3, NIPA2, KIAA0930, LTBP2, RPRD1A, BSDC1, KLHL12, TMEM132B, CARHSP1, CSNK2A1, DNAJB6, TCAP, ATIC, COXFA4, SEC61A1, EGLN2, VPS4A, MAK16, IP6K1, CWC27, PCDHGB3, DDX3Y, PYGO2,
NKTR, UBE2G1, MAT2B, ATP2B1, ACVR2B, HSDL1, RSAD1, APPL1, METTL1, TSR3, ZBTB16, ABTB1, RAB11FIP2, ABCC5, NOL12, SDC4, MDN1, SALL1, MXD3, CCND1, WWP1, SREBF1, ZWINT, EIF4G1, RPS23,
ZNF207, AC120114.4, PFKL, CNTFR, ARL4C, EIF4H, NUP43, SRGAP3, RER1, TMEM222, NFIB, ATP6V1F, SMG6, WDR1, SLC1A5, ARFRP1, PAK2, KIAA0040, ADPGK, EHD3, TCAIM, VPS51, NCLN, IPO5, ZNF324B,
NEIL2, ADAMTS1, TBC1D25, AC010422.8, PEAK1, RNF217, PLCXD1, AL121758.1, SLC35D2, NEDD8, ERP29, HEXB, SEL1L, ZBTB5, MNMIP1, AKT1, CDCA4, RAB1A, TXNDC5, CLIP3, TNFRSF18, PCDHGA11, SPHKAP, ZMAT2, IL17RD,
SOBP, GOLPH3L, DPP9, FAM3C, AGPAT5, SLC43A3, ELOVL6, SIK2, FDXR, DIMT1, THBS1, JMJD1C, ZFYVE26, GINS3, DGKD, UBE4A, TRIM24, LEMD3, MAN1B1, YWHAB, DDI2, SLC2A1, GPX3, ZNRF2, MAPKBP1,
TMEM184B, TMEM43, POPDC1, HECTD1, RAB22A, CFAP20, RAB40C, INPP5D, EGR3, INO80D, CDC25B, BCAT1, NES, RNASEH1, AKR1B1, C5orf22, CD99L2, CENPX, API5, SURF4, M6PR, MLLT1, ZNF493, COL4A2, ZNF512,
XXYLT1, IGF1R, CD34, NET1, RTF1, TFDP1, TPM3, TERF1, ATP5MC1, PPFIBP1, TSNAX, ARHGAP32, BRAF, WDR89, NECAP2, TULP3, MRPS12, SORBS3, SEC22C, CDK12, PRKACA, ARFGEF1, NFIA, MAMSTR, BBC3,
ST6GALNAC6, CDC25A, STK24, ARF5, TOB2, AFF4, SOX1, PPP1R16B, SUSD6, DYRK2, DPYSL4, CD93, MMD, PM20D2, PROM2, KIF11, SMYD5, PPP1R12B, NCS1, C1R, FLCN, RHOB, NUDT21, ITGA5, TNFSF9,
NR4A1, MID1, ADGRL1, BNIP2, SNX33, YPEL5, DNM1L, TM7SF2, ARGLU1, RPS6KA3, AKAP12, LAPTM4B, MRI1, DIP2C, CHTOP, PCDHGA8, LARP4, TSC2, CXCL16, ALKBH5, HNRNPK, ZSCAN12, DYNLL2, WBP1L, COL13A1,
PGAP6, PLD3, SLC35H1, RMND5B, KDELR2, STXBP1, PCDHGA6, NAA25, MGRN1, HIF1AN, PLD1, TNFRSF10B, ITGA3, SLC39A9, SOD2, GIGYF1, WBP2, PTP4A2, QARS1, OPALIN, TGS1, FANCE, SMARCA4, SREBF2, SENP2,
PPP1CB, STRAP, RBM12B, SETX, MROH7-TTC4, PNP, PTCH1, RNF103, ZNF652, RNF123, PORCN, ENC1, ONECUT3, MAP4K3, ZNF281, DDX56, CTNNBIP1, ARFGAP3, PARD6G, SGSH, PAG1, NOMO2, APC, DENND1A, DGCR2,
PLEKHH1, PREX1, NUP188, ZNF70, ALDH6A1, PCNX3, FN3KRP, ATF2, RSL24D1, PLEKHO1, SMURF2, SEMA3F, LATS1, CPA4, LSM4, PAPSS2, ARID2, MTMR3, SLC39A14, UBL4A, MAPKAPK2, KDSR, BRD4, PITPNA, SLC44A2,
WAPL, AGT, CYB5B, LIMCH1, NUDT19, ZNF90, RAB4B-EGLN2, ACTR2, MBOAT2, PPARGC1B, FBXW11, AFG3L2, NKX3-2, PPP1CC, BIRC3, POLE, TMEM87A, SH3BP5, C6orf141, DHX40, KCNJ8, DSE, MED1, LY6K, AL157935.2,
COX4I1, ZNFX1, FURIN, SEPTIN8, STRIP2, FBXL19, UCP2, GART, E2F2, HDAC1, C1orf198, SPHK2, DHCR24, B4GALT1, SORL1, EDN2, D2HGDH, CANX, ITSN1, STUB1, TMEM258, YWHAE, SBK1, PALM2AKAP2, PDGFRB,
LAMC1, GTF3C4, ABHD10, PLK2, SPATA2L, NXF1, GDE1, STAU1, ZNF106, TBL2, RAB14, MMS19, FRZB, CXCL8, FAS, BUB3, BIRC5, ZBTB20, SOX6, TRIM56, DTX4, PDE3B, RPL13, ZKSCAN1, MAPK1,
SOAT1, PPFIA1, SNX27, P4HB, ATP6V0E2, CLNS1A, CCDC88A, SMAD5, ZNF320, SARAF, TESK1, NFE2L1, IQSEC1, JAM3, CCDC12, OGFOD1, PSMD11, CEP192, SLC26A2, FBXO33, ATG7, KCTD5, PCDHGC4, NEK6, SECISBP2L,
DAB2IP, ZNF787, GGCT, IGFBP5, TM9SF4, ZBTB40, TSPAN9, EFNA5, RHBDF2, GALNT2, SLC16A1, BCL7A, CACNA2D1, TSPAN4, CRK, TPM4, MSL2, NASP, TNRC6B, STC2, SMARCD2, SH3PXD2B, PHLDA3, SLC46A1, GSKIP,
SHROOM3, INTS11, NCALD, MOV10, SPIB, ATP6V0B, CALU, HMCN1, IPO8, RAD9A, CHL1, PRDM4, PSMD13, TAF1, KMT2D, S1PR2, ZC3H7A, AC068547.1, COPS7A, TMEM37, E2F3, ZNF766, SLC7A2, CMTM4, DBNDD1,
FKBP10, PRMT2IP, MAFG, RNF144B, MGLL, NFATC1, SUN1, CEMIP2, G3BP1, GOLM1, JCAD, IBA57, CARM1, NR3C1, NFIC, MAPK1IP1L, TFAM, YWHAG, CNOT1, DOHH, AK4, TLE3, XRN1, TGIF2, DIP2A,
NUAK1, N4BP1, PURB, SLC36A1, MAP4, IGDCC3, ACTMAP, ARPP19, ESPL1, WNK1, CEP43, SCN2B, GMPR2, CNOT6, ZNF548, AP000944.5, COA4, AP1G1, POU2F1, SNN, ISYNA1, ZNF799, KLF2, CTNNA1, MYDGF,
LRCH4, TOMM20, LARP1, LRPPRC, PTBP1, VAPB, SPRED1, PER2, SQSTM1, SEPTIN2, KCTD10, RICTOR, TACC1, WASF2, PLEKHG3, MATCAP2, IRF2BPL, MORF4L2, GPRASP1, CD83, GPR107, MGAT5, YRDC, TGM2, ANKRD40,
TSPYL1, MAN2A1, HTRA1, SIRT7, SRF, RBMX, GK5, CEMIP, LRIG2, MSRB3, USP13, SUFU, KIF23, HIC2, PPIL2, TWSG1, CHMP7, GOLGB1, KIF1A, ANKRD46, ABCC10, CLCC1, LGR4, SLC16A6, ABI2,
GOLGA2, PGD, MCM2, HAUS2, LFNG, SNRK, VMA12, SNAP91, RAB11FIP5, DCTD, HAS2, MACROD2, MSANTD4, CUL4B, IDH3A, CCDC117, ASB1, TRIM65, MMP2, SPEN, RPL7L1, PDIK1L, TOP3A, AFTPH, CRIPT,
RGP1, CRACR2B, OCIAD1, CHTF18, CLUH, HOXA7, FAM234B, PRKDC, PLEKHG5, PTPN1, NDUFA2, VTA1, HYOU1, RAF1, DDIAS, SERPING1, CD59, C14orf132, CHLSN, CALM2, ARHGAP5, MRPS23, TELO2, KNOP1, DNAJB12,
STK11, BICRA, ALG10B, ATXN7, ERBB2, SERINC1, TMEM167A, SH3PXD2A, PANK1, PDCL, SUMF2, JAKMIP2, POU4F1, NFKBIB, POLD3, ACVR1B, ELAVL1, TAX1BP3, WARS1, TXLNA, CHMP1A, DUSP9, UBE2M, CTDSPL, ZFX,
ZCCHC3, RGMB, PCDHGC3, ZC3H4, PLK4, USP7, IGFBP2, HMGCR, ITGB5, EMC10, TMEM127, PDGFA, LRRTM4, ZFYVE21, ACAD9, VPS41, POLR1F, PKDCC, ATP1B1, PBX1, SMURF1, CEP78, LCOR, ZNF217, RIC1,
VAMP2, ZDHHC3, ZNF219, CCDC43, EMP1, HOXA10, H2AZ2, BSG, ZFP36L2, SCN2A, CAV1, CPEB4, GTPBP2, MSN, EPB41L2, DIAPH1, ZNF714, ZMYM2, SCAP, ZNF800, OSTM1, H2AC8, CELF3, HPS4, FAF1,
PSMC3IP, PTPN23, NELFB, GRAMD2B, RTL6, JOSD1, SLC1A4, MRPL49, PPM1F, INTS1, HDAC9, NFKB1, LONP2, SOWAHC, PRKCB, FAAP100, TBC1D10B, EEF2K, ARL6IP4, ATRN, SBF1, ILF3, PTPRG, MRPS25, TGFBR1,
FLOT2, IDH1, SLC7A6, NKX2-4, MTAP, STK10, GRAMD1A, CRTAP, LONRF2, XPO7, THY1, EIF4EBP2, VPS36, LYSMD1, ARK2N, PDLIM7, ZBTB11, TSPAN14, HNRNPU, TSC1, WSB2, PMPCB, LONP1, ADAM19, CMAS,
AHNAK2, POLDIP3, GAN, ST3GAL6, NDFIP2, FLII, PARP12, CLDN4, MEF2C, ARFGAP2, FKBP1C, SCARF1, CNP, CDC42EP2, CRKL, PSD3, GPD2, RNF114, ZNF443, AMOTL2, LRP6, UBE2K, VSIR, NDFIP1, RFFL,
PMF1, SS18L1, USP24, TFAP2C, TP53, TAGLN2, KIF14, GOLGA3, BTBD7, VASH1, ACBD3, PRELID2, SEMA7A, DCAF7, NTN1, NDRG3, CDCA5, SDC1, TTN, FEM1B, MTPN, NRXN3, CNTLN, GNG12, TSFM,
NAA40, RNF152, KCNJ10, ARHGAP17, FGFR3, MFN1, ID3, DCBLD1, TFDP2, TRMT2A, CCNC, DDX51, AHSA1, ZNF496, TTYH3, HRK, LUZP1, LDAH, RNF216, ABCB8, KANSL3, MDM2, GNG2, TP53I11, L3MBTL2,
C1orf216, PITHD1, TRAF3, ZNF3, GATD1, HIF1A, ZNF451, NUFIP2, VIRMA, SAP130, DAPK1, TMEM50A, WDR36, CITED4, FADS2, PSMD2, CSNK1E, ZNF620, VPS35, POFUT1, NHSL3, BAZ1A, SPPL3, TPM2, N4BP3,
ANK3, OS9, SRSF1, CHML, PPP2R3A, RABGGTB, COPS8, TMEM115, ASXL1, DRAM1, BAMBI, PEA15, RNF144A, AGO1, AMOT, PPP3CB, R3HDM4, CTNNA2, TPCN2, PDCD7, TCF7L2, ZFP36L1, FBXL12, INO80E, SSTR1,
CTDNEP1, MCL1, SLC8A1, CDH1, XRCC5, SYTL4, RAI14, SPOCK2, KIAA2013, ZDHHC5, AKAP1, TNKS, SECISBP2, AC004922.1, DENND10, ARG1, SPAG5, TDP1, TTPAL, NAP1L1, TRAPPC10, TIMMDC1, ASXL2, EIF2AK1, GRHL2,
IRGQ, MTMR2, ARHGEF9, MAP3K3, AKAP11, LSM14A, ZCCHC24, PDE4B, NR3C2, ELL, AC124312.1, IREB2, RAB1B, EPHA2, UBE2Q1, DCLK1, AGGF1, IFNLR1, PRKAR2A, PI4KB, ZNF445, LUC7L2, ADRB2, DCTN5, CPNE3,
TMEM101, SH3GL1, CDK5, RNF44, PCBP1, PCDHGB2, SERINC5, BRWD1, UBE2H, ENAH, SRM, ZNF208, LYRM2, APBB2, KIFBP, NAT10, FNBP1L, CIAO1, TNFRSF10D, PCTP, GREB1, NCKAP5L, ADPRS, ACVRL1, SMG5,
MYBBP1A, SEPTIN4, TGFBR3, POLR2K, WDR37, RALGDS, EIF2S3, NEMP1, PSMC5, GNL3L, ERGIC1, SCARB2, BAHD1, SIK1, PLS3, DENND6A, COMMD10, PHF20, CALM3, TAPT1, FGFR2, RBM22, DENND11, ELP2, ALPK3,
RMDN3, PPP1R3D, RAB5C, MECP2, RABL6, PCDHGC5, MTFR1L, ENSA, ADO, DNPH1, PHKA1, PLA2G3, KDM6B, PHLPP2, GTF2B, SMAD3, CLASP2, PI15, MED4, PUM2, UBQLN4, MTURN, MYPN, NNT, HNRNPA2B1,
SLC19A1, SETD7, CCNF, CHRNB2, UBE2R2, FADS1, ARL5A, RIN2, KMT5B, BRINP1, BCL7B, SLC7A5, RNPS1, PLXNA1, LETM1, FRY, STX6, STAT3, CDV3, CD2AP, NUBP1, CRISPLD2, SNRPN, NPRL3, SF3B2,
PDRG1, PTCD3, TMED3, COL12A1, NTN4, RPL28, ARPC5, CHMP3, VDAC3, ZBTB39, THEMIS2, SYS1-DBNDD2, SLC22A15, GNAI2, PPP4R1, DNAJA3, HS2ST1, EIF3B, JMJD8, FBXO10, DCP2, DCAF5, ZNF821, STAG2, SMARCD3,
DAP3, RRM2, ARRDC3, CLN6, KPNA6, FITM2, SRXN1, MRPL19, DST, TMEM109, TET3, PES1, UBN1, NCBP3, EHD2, C9orf78, KLF6, TRIP13, TPRG1L, NSUN2, ABI1, SFXN5, SRSF7, SCYL2, ADAR,
ZNF37A, ADAM9, SPARC, GATA6, CACNG8, TBC1D4, USP36, LEPROT, CDH2, ARL10, ZNF526, SELENOI, TMED9, CHD2, PPIL3, PSAP, OTUB1, RAB35, ZMIZ1, SIX5, MCM5, PRLR, TMEM97, PCGF3, RAB27A,
XIAP, ZNF655, ABCA2, PSMD12, ARHGDIB, MBP, CBFB, TENT5A, EIF5A2, GIT1, IGF2R, XRCC2, KDM5A, STK38L, ZWILCH, RC3H2, UBE2G2, DNAJA1, SLC25A29, SLC29A1, ZNF24, PCDHGA5, EPB41L1, PRRC2C, PCDHGA12,
PPP3CA, DCAF12, PLXNB2, EGFL7, ARNT, MYO9B, DIPK1A, NDUFB2, RBM33, POMT1, JRK, STK25, FOXK2, FAM91A1, FGB, TMUB2, COPS4, MNT, SLC1A2, BBLN, ATRX, ZNF609, KLHL6, TFRC, RAPH1,
GTPBP3, CDIP1, KMT2A, SLC4A4, SETD5, PSMA1, ZNF621, MCM4, SNTB2, TSLIG3A, BRI3BP, KPNA5, SPIRE1, PPIF, LONRF1, TOLLIP, NPEPPS, ACVR1, C19orf25, PABIR2, PBXIP1, OSBP, TRIM25, MKLN1, ENPP1,
GTSE1, GGA1, PIM1, MANEAL, HMGXB4, BBX, TMBIM1, NPAT, CLDN6, TCOF1, KIF3B, BUD23, CCL22, QSOX1, RPL37, DHX37, IL6R, ABCB1, LPCAT1, FLRT2, GNA12, PRR14L, KIF2A, BCL9L, NR2C2,
ASPNAT, AAMP, DLST, PKN2, AK2, ACIN1, ATXN1L, ATP2A3, KREMEN1, PLEKHG6, SLC25A22, KLHDC3, PDXK, ITGB8, ARHGAP1, NECTIN1, HYCC1, CCN1, AHCY, XPNPEP3, LASP1, RPUSD1, ETS1, CHST3, INCENP,
AL365205.1, ZNF791, RAB3GAP1, LIMA1, PHIP, DLD, MPDU1, ATP6V1B2, ANGPTL2, EIF6, ADRB1, ZNF740, SNX2, PCDHGA3, CTSZ, TBL1XR1, HGSNAT, GDI2, DHFR, PRPF40A, GLUD1, NRAS, TMTC3, KIF1B, LTA4H,
PDE8A, VPS53, GLIPR1, SERBP1, MTF1, CCND2, HIVEP2, PDE4DIP, AMPD2, ATG12, MYCN, NT5DC3, CREBBP, LCLAT1, PKM, CORO1C, HERPUD1, DENND5A, MON1B, RPAIN, DEF8, SLC39A13, PDPK1, MYO1C, CDK19,
EIF2S1, SLC38A1, GLOD4, MESD, CTSD, UBA52, ST6GAL1, UNC45A, PTPRF, EXOC7, RNF157, BCL2L11, ORC2, PIK3IP1, LARS2, GABPB2, MLX, P2RX5-TAX1BP3, FAIM2, ZNF286A, QKI, MRPS18A, RETREG3, APMAP, AAK1,
KYAT3, THEM6, VAMP4, MYT1L, PTAR1, MREG, EZR, WIPF1, POLE3, SLC66A1, ARFGAP1, TXNRD1, OXSR1, RHOF, HCN1, ZDHHC18, BCL10, DFFA, USP53, MPP7, AHCYL1, PCDHGB1, YWHAH, SLC38A9, TRMT61A,
DBNL, AGRN, SDE2, DNHD1, MYO9A, STMN3, MTUS1, PCDHGA10, PRDX2, SORT1, DDX6, C1orf210, EML4, MIER1, MAP2K1, NRGN, CLIC4, CRTC3, ERLIN2, PHACTR4, APOB, ZNF516, NPAS2, TANC1, DDX17,
ARHGAP35, MRPL33, HNF4A, NFATC4, APAF1, MAN2C1, ITGB1, TRPC4AP, SPRYD3, ZKSCAN2, MAU2, CREB5, THRB, GCNT3, EXTL3, GMPPB, NAGA, NHSL1, TRIL, AHCYL2, PRRX1, RUNX1, GPC1, TNFAIP3, VPS25,
FHOD1, LARGE1, LRRC47, RPS6KB2, WSB1, ZBTB43, PRDX6, APP, MAML1, IER2, FLT1, ATG9A, COPS2, TSPYL5, GPRIN3, TGOLN2, PDE1C, ATAD3B, CACUL1, CYB561, PXN, SLC7A11, C21orf91, CCSAP, CYP27B1,
LZTR1, CDKN1B, BPNT2, FAM168B, WASF3, AC025165.3, SP3, SF3A3, RPS6KA4, KIDINS220, MINK1, ZBED4, VMA21, ARPC1A, PTDSS1, NEK4, SWT1, CCNT2, NCOR2, TES, MMS22L, BCL2, ZC3H13, PELP1, YIF1B,
PLPP3, AGPAT3, FTSJ1, MIB1, GLDN, PCDHGB4, FSCN1, SLC35D1, PCDHGB7, RNF11, CRY2, MYCL, ATG14, DBNDD2, ATG16L1, HEY1, RRM1, ACAP2, ENHO, CHCHD3, UBC, NRP1, MAGEF1, PCDHGB6, ESYT2,
SLC38A12, THBD, ATP11B, LRP12, KIAA0513, ATXN7L3B, NDST1, SON, FOSB, ATAD1, MYO18A, USP9X, TRIM11, VEZT, ZSCAN18, FEZ2, WDR82, KLHL8, SLC2A3, TRIM33, RASGEF1B, FAM219A, ANP32E, HDGF, ICMT,
PRDX5, EEF1A1, UNC45B, HIPK3, REPIN1, SIGMAR1, YBX3, PFKFB3, ALDH1A3, PHF2, GOLM2, MAP2, PGAP3, TIMM13, ERBIN, SLC35F5, PHACTR1, CELSR2, ENO2, IGF2BP3, CISH, MAP3K11, KDM4A, CNN2, POGK,
RPL23, ACSL4, BRK1, PALS1, HELZ, BRD3, MORF4L1, ANGEL1, A2M, STX2, HMGB3, PAGR1, GSE1, BCL2L1, LMBR1, MTMR12, ULK1, ERMN, RBFOX2, IRAK1, TFAP2A, MECOM, PTK7, TFG, PDAP1,
ARL6IP6, ZNF276, TNPO1, KLHL28, PSME3IP1, SLC12A2, TMEM161A, DUS1L, RREB1, B4GALT3, KDM6A, KLHL18, BAG1, ADCY9, SPATS2, STYX, TBC1D16, IPO9, DAAM2, UBFD1, MCCC2, CERS6, RRP1B, NFAT5, NDRG2,
NRBP2, VANGL1, SLC25A37, GAK, EXT2, DNAJC5, ST8SIA4, ASB13, CBX5, RBAK, TMEM245, PKD1, ING5, JADE1, SRPX, GCN1, STX16, KCNH2, SRSF6, ANAPC11, AJUBA, TMEM64, EEA1, FECH, TNS1,
FBXO31, CD276, AZIN1, SLFN5, GRK2, ANKRD52, MYH7, SSR3, FASN, ATP6V0A2, DLG3, DKC1, CPD, WAC, MAF, SNURF, PCDHGB5, HEXA, PLEKHA1, ZNF117, CX3CL1, TSPYL4, PTEN, IL16, SKIDA1,
ZYG11B, AC008695.1, RNF141, EFCAB14, PDCD2, SH3GL2, SNAP29, FGFR1OP2, PNPO, UPF1, B4GALT5, DSTYK, PLAU, PPIB, NIPA1, LMAN1, EEIG1, TTL, MSANTD3, SLC9A1, EDEM1, FKBP1A, KSR2, EPAS1, COMMD7,
AKT2, BLOC1S3, EIF3J, DNAJC16, ZNF566, RLIM, SLC25A10, MTMR10, ZFHX4, ADNP2, RHOH, PTPN12, RXRA, KLHL42, SMPD4, PHF19, STX10, GRIA2, ECEL1, CANT1, GSPT1, STRBP, MAP1A, SCAI, XPO5,
CREBZF, PARD6B, ADIPOR2, DCAF11, ATP6V1C1, CYP27C1, BACH1, INSIG1, ZNF768, MAVS, PGK1, EBP, NADK2, TPM1, MGA, CDC42SE1, DEPP1, NONO, NF2, PIK3R3, GPT2, TMEM120B, FAM107A, LGALS3BP, TSPAN17,
SLC27A4, ICA1L, ZFAND3, SLC25A44, UPF3B, BAZ2A, RTL10, TSKU, RAB6B, SCD, LAS1L, VGLL4, ARF3, MB21D2, PIP5K1C, ARPP21, SF3A1, GINS2, SLC67A2, MAP7D3, TBL1X, VPS26A, WDR6, ZZZ3, CNPPD1,
NECTIN2, WDR48, AC009133.6, PIEZO1, YES1, TIMP2, MAFK, PPP1R16A, IFIT2, RUVBL2, HADHA, Z83844.1, DUSP6, SAPCD2, RNPEPL1, IRF2BP2, TMBIM6, GREB1L, MPHOSPH9, KHDC4, STK35, SNX8, CNST, DTNA, TSN,
PALLD, DCUN1D1, CYFIP2, C1S, PDLIM5, PIP5K1A, DOCK1, TOM1L2, AC003688.1, JAG1, TMEM87B, CS, POLR3D, PCDHGA2, SULT4A1, SPTBN1, CTDSP2, ARHGAP23, RNF169, NIPSNAP1, PPP1CA, ANKS6, ABL2, ACADM, CIC,
TIMM10B, ERG28, MYL4, ANGPTL4, KCTD15, DGKQ, FOXK1, KLHL21, CDC42BPA, KAT2A, TTC4, MARCKS, RACGAP1, PNMA1, GPX1, PPP4R2, SLC7A1, COA7, DPY19L3, SNX30, EIF1AD, MAPRE1, CDH5, PPARA, BLOC1S5-TXNDC5,
RIMS3, TEAD1, TSR1, GPX4, LRRC7, DAPK3, KATNB1, MAP3K14, SH3RF3, TANC2, PIP4K2A, TBX2, UAP1L1, ANKFY1, JPT1, MGAT4A, SHISA5, DES, SLC37A4, CHKA, COPS7B, CZIB, G3BP2, RB1CC1, TMX3,
TMEM121B, COL6A3, MXRA7, RBFOX1, FBXO11, DLX1, FOXN3, ZNF664, ANPEP, MARCHF7, PRKCD, SV2A, MEX3C, HOXA3, PCDHGA7, GGCX, MTMR6, POLR2C, MDM4, GPRC5A, CREB3L2, RNF150, TBC1D8, BEND4, WDR4,
MANF, TUB, TMEM164, C6orf62, MICOS10, SH2D3C, NAA50, VOPP1, TADA2B, GRIPAP1, XPO4, GID8, CBX6, SLC30A7, ARID3A, CNR1, XRCC3, CBARP, DUSP16, CACNB4, PDP2, MEGF9, MYBL1, ENTPD4, TNPO2,
PEPD, EOGT, HCFC1, AMMECR1L, PACC1, OAZ1, MPRIP, CAD, BCAM, DCAF10, DUSP2, OSMR, MED24, EXT1, KIF2C, PGR, BLCAP, ZFYVE1, NUDT16, PLAGL2, POLDIP2, FGFR1, EDEM3, PRKAG2, ROBO4,
COMMD5, NLGN2, CDIPT, CDK5RAP3, MRRF, PLEC, ANKRD39, LEPR, DMTF1, SLK, RGS16, SYT16, PAIP2B, TMEM259, GNAS, ZBTB18, CTDSP1, TATDN2, EGFR, ALAD, SLC71A1, PPIA, DCTN1, FOSL1, FXR1,
OSBPL5, SSU72, TAF1C, RNF24, KBTBD11-OT1, USP22, E2F4, RNF41, TNFRSF1A, ZSWIM8, TNFAIP8, ZNF771, BCL9, SKI, NEDD4L, H2AJ, RFWD3, TRIM2, CDK5R1, SCRN1, SSH2, FUNDC2, GET4, HGF, ATOSA,
FRMD6, LTO1, SNTB1, MED22, TENT4B, RBM47, LIMK2, KDM2A, STARD3NL, RPP25, PCDHGA9, THUMPD1, MTRNR2L4, SHC3, TULP4, SSRP1, KDM3B, EIF2B3, AC068946.2, PTBP3, DCTN3, CTTN, SH3BGRL3, NFIX, PPTC7,
ANK2, UBE3C, MLXIP, TOMM6, UBE2J2, ULBP1, SP1, CCDC28A, IKBKB, SPTAN1, SCN9A, FBXW7, LPGAT1, MTCL2, EIF4A1, POC1B-GALNT4, HOXC6, SNX11, TMEM214, MIEN1, RAD51C, COL1A1, PFAS, TEF, PIP4K2B,
WDR20, MFN2, KIF3A, SLF1, PSMD3, GPAM, SPTLC2, DERL1, ARPC1B, PDIA4, ETF1, NCAPD2, CSF1, UTP18, HTATIP2, BCL6B, ELAPOR1, RANBP10, NUP160, PCMTD2, STX3, FOSL2, KIAA1549L, NFASC, USP10,
PSMD8, JUNB, SOX4, MYO5A, STX12, MCM7, TBC1D20, TMEM248, MCC, ZNF264, MAPKAPK3, GTPBP1, DLC1, GGA3, APEH, YOD1, HSP90AB1, SLC30A1, PHF20L1, FCF1, HIPK1, LCP1, DCUN1D4, CCL20, BAIAP2,
ABHD2, PLXND1, BTBD3, ARMC5, NID1, CHP1, TCF4, ATXN7L3, GATA4, SLC25A23, DGKH, NPTX1, SRSF5, TLN2, DUSP19, ZC3H7B, PALD1, GATA2, RETSAT, SEMA3B, ANKRD13A, SET, BAP1, MRE11, CCT7,
RBPJ, ATM, PATZ1, GNAL, MGAT1, WDR43, ICOSLG, CREG2, LDOC1, DNMBP, FSD1, WNT5A, IFNAR2, ANKRD50, NAPA, SEC16A, PTPA, OTUD4, PTPN21, PCDH7, TRIM23, HACD2, ZBTB7B, C9orf72, CLCN3,
NIBAN2, OTUD3, CD55, ANKIB1, PMEPA1, NFATC2IP, MIDN, SMG7, CEP170B, DAG1, ERAL1, ZBTB49, RPL27A, KATNAL1, C1QTNF6, FOXP4, ZNF718, TFPI, ASH1L, NUDCD3, ATP2A2, ANKRD17, SELENOT, PCDHGA4, RHNO1,
MAP2K7, NUP153, SLC30A9, CUL5, ZNF512B, LDHA, GALNT4, AC139530.2, CREBL2, RAPGEF6, AC136475.9, HSPA8, GRB10, SIKE1, ATP5MC3
